GO term: mitochondrial ATP transmembrane transport
Species: Caenorhabditis elegans
Database: Gene Ontology annotations
Description: The process in which ATP is transported across a mitochondrial membrane, into or out of the mitochondrion.
Identifier: GO:1990544
Parent terms: is a ATP transport; is a purine-containing compound transmembrane transport; is a nucleotide transmembrane transport
Aspect: biological process
Evidence codes: IBA biological aspect of ancestor; IEA electronic annotation

Genes annotated directly (1):
- dif-1 (Protein dif-1): involved in, IEA

Genes annotated directly: involved in, IEA; IBA (7):
- C47E12.2 (ADP/ATP translocase)
- ant-1.4 (ADP/ATP translocase)
- ant-1.2 (ADP/ATP translocase)
- ant-1.1 (ADP/ATP translocase)
- R07E3.4 (ADP/ATP translocase)
- ant-1.3 (ADP/ATP translocase)
- F25B4.7 (ADP/ATP translocase)
